Set: Proteins Involved in Frontotemporal Dementia
Species: Homo sapiens
Database: Enrichr library Elsevier Pathway Collection
Set type: genes taking part in a curated pathway
Resource: http://www.transgene.ru/disease-pathways/

Genes (25):
- APOE (apolipoprotein E)
- APP (amyloid beta precursor protein)
- ATXN2 (ataxin 2)
- C9orf72 (C9orf72-SMCR8 complex subunit)
- CHCHD10 (coiled-coil-helix-coiled-coil-helix domain containing 10)
- CHMP2B (charged multivesicular body protein 2B)
- DAPK1 (death associated protein kinase 1)
- FUS (FUS DNA/RNA binding protein)
- GRN (granulin precursor)
- HNRNPA1 (heterogeneous nuclear ribonucleoprotein A1)
- HNRNPA2B1 (heterogeneous nuclear ribonucleoprotein A2/B1)
- MAPT (microtubule associated protein tau)
- MT-ND1 (mitochondrially encoded NADH dehydrogenase 1)
- PSEN1 (presenilin 1)
- SMN1 (survival of motor neuron 1, telomeric)
- SNCA (synuclein alpha)
- SQSTM1 (sequestosome 1)
- SST (somatostatin)
- TARDBP (TAR DNA binding protein)
- TBK1 (TANK binding kinase 1)
- TH (tyrosine hydroxylase)
- TMEM106B (transmembrane protein 106B)
- TREM2 (triggering receptor expressed on myeloid cells 2)
- UBQLN2 (ubiquilin 2)
- VCP (valosin containing protein)
